# Q fever

Organism: Homo sapiens
Source: Enrichr library Rare Diseases GeneRIF Gene Lists
Set type: genes associated with a disease
Resource: https://www.ncbi.nlm.nih.gov/gene/about-generif

Genes (40):
ACTA1 BCL2 BECN1 C1QBP CASP3 CDC42 CXCL9 HLA-B HLA-DRB1 ICAM1 IFNG IL10 IL16 IL1B IL1R1 IL1RN IL4 IL6 KPNA2 LNX1 LNX2 MAPK14 MBL2 MYD88 NOD2
PDCD1 PER2 PRKACA RHOA SELE SELL SLC11A1 TGFB1 TLR1 TLR10 TLR2 TLR4 TNF VASP VDR
